Organism: Homo sapiens
Source: Gene Ontology annotations
Aspect: biological process
Evidence codes: IDA direct assay

Genes annotated directly (1):
- DGUOK (deoxyguanosine kinase): involved in, IDA PMID:8706825

Further genes annotated to more specific terms (3):
- PNP (purine nucleoside phosphorylase)
- XDH (xanthine dehydrogenase)
- GDA (guanine deaminase)

GO term: purine deoxyribonucleoside metabolic process
The chemical reactions and pathways involving any one of a family of organic molecules consisting of a purine base covalently bonded to a sugar deoxyribose (a deoxyribonucleoside).
Identifier: GO:0046122
Synonyms: purine deoxyribonucleoside metabolism
Parent terms: is a purine nucleoside metabolic process
Child terms with annotated genes: deoxyadenosine metabolic process (2); deoxyinosine metabolic process (2); purine deoxyribonucleoside catabolic process (3)
